# Top 500 up genes for SARS-CoV-2 early infection in human female blood from GSE161731

Organism: Homo sapiens
Source: Enrichr library COVID-19 Related Gene Sets 2021
Set type: gene sets from coronavirus studies: infection signatures, host interactors and screen hits
Resource: https://maayanlab.cloud/covid19/

Genes (496):
AARS2, ABCA2, ABCA3, ABCB8, ACE, ACOT7, ACTA2, ADAMTS14, ADAMTSL5, ADCY3, ADGRG1, AEN, ALDH8A1, ALG1, ANKRD11, ANKRD52, ANKRD54, AP2B1, APBB3, APOBEC3B, APOBEC3D, APOBEC3F, APOBEC3G, APOBEC3H, ARF4,
ARID3B, ARL4C, ASPHD2, ATP10A, ATP1A3, AURKB, AXIN1, B3GALT9, B3GNT9, BAHD1, BAK1, BET1L, BHLHA15, BMAL2, BMP8B, BNC2, BTN3A1, BTN3A3, BUB1, C1QTNF6, C2CD3, CACNA1I, CACNA2D2, CACNB3, CALR,
CAPN15, CAPN2, CAPS, CARMIL3, CBX6, CBX7, CCDC71, CCDC71L, CCDC86, CCDC88C, CCDC97, CCNA1, CCNA2, CCNB1, CCNB2, CCND2, CCND3, CCNF, CCNK, CCRL2, CD247, CD300A, CD38, CD70, CDC20,
CDC25A, CDC25B, CDCA5, CDH26, CDK2, CDKN2A, CEP250, CERCAM, CHAF1A, CHPF, CHRNE, CHST12, CISH, CKAP2L, CLPTM1L, CLSTN3, CMTR1, CNNM4, CNP, COLGALT2, COLQ, COPS7A, COPS7B, CPA5, CPLANE2,
CPT1A, CRTC3, CSRNP1, CTDP1, CTPS1, CTRC, CX3CR1, CYBC1, DAB2, DCAKD, DDB2, DDX23, DDX31, DENND2D, DFFB, DGKQ, DHRS13, DHX37, DLGAP5, DNASE2, DNM2, DNMT1, DOCK3, DPP9, DUSP4,
DUSP5, DVL2, E2F1, ECHDC2, EDA, EDARADD, EDC3, ELOVL6, ENO2, EOLA2, EPHB2, EPOP, EPSTI1, ERBB2, EVA1C, EVC, EVL, EXOC7, EYA3, EZHIP, FAN1, FANCG, FANCI, FBH1, FBLN5,
FBXL16, FBXL8, FBXO46, FDXR, FEN1, FGFR4, FGFRL1, FHIP2B, FOLR3, FOSL2, FOXK2, FOXM1, FPR3, FTSJ1, G0S2, GADD45B, GALM, GALNT10, GAS6, GCC1, GGT1, GIMAP6, GLMP, GLYR1, GMPPB,
GNAL, GNAO1, GNPDA1, GORASP1, GPN2, GPR153, GPR25, GPSM1, GRWD1, GSDMB, GTF3C1, GTPBP1, GTSE1, GZMB, H1-0, H2AX, H2BC12, H2BC5, HDHD3, HELZ2, HERC6, HEYL, HIRA, HJURP, HMGN2,
HMGXB3, HOMEZ, HS1BP3, HSPA5, HYOU1, ICMT, IFI27, IFT27, IGF1, IKZF3, IL10RA, IL2RB, IQCN, ITM2C, ITPR3, ITPRIPL1, JADE2, JRK, JUN, JUP, KCNAB3, KCNC4, KCTD10, KCTD14, KCTD21,
KDM5C, KEAP1, KIF21B, KIF4A, KIFC3, KLHDC7B, KLHDC8B, KRT72, KRT73, KYAT1, L3MBTL2, LAG3, LAP3, LARS2, LAX1, LGR6, LIG1, LIME1, LLGL2, LRFN3, LRRC41, LRRC59, LRRC8A, LSMEM2, LSS,
LY6E, LYG1, LZTR1, MCM2, MEAK7, MELK, MFAP1, MIDN, MKI67, MLC1, MLLT1, MLLT6, MOV10, MR1, MROH8, MRPL53, MT1E, MXRA7, MYBL2, MYD88, MYDGF, MYH3, MYO18A, MYO6, MYRF,
MZB1, NAIP, NCAPH, NCR1, NDRG1, NEU1, NISCH, NKPD1, NMRK1, NMUR1, NPTXR, NT5DC2, NUB1, NUSAP1, OAS1, OAS2, OASL, OPRL1, OTOF, OTUD7B, P2RY11, PAAF1, PAQR6, PARD6A, PCDH1,
PCNA, PCNX3, PDCD1, PDIA4, PDIA6, PEBP4, PFKP, PGAP2, PGS1, PHACTR1, PHF19, PI16, PIF1, PIGP, PILRB, PIM2, PIM3, PIP4K2C, PKMYT1, PLEC, PLEKHM1, PLK1, POLR3H, PPIAL4C, PRDM8,
PRF1, PRICKLE3, PRKCQ, PROSER1, PRR29, PRR5L, PRR7, PRSS27, PTGER2, PTPN7, PTPRN2, PTTG1, PXN, PYHIN1, QRICH2, RAB11FIP3, RAB11FIP5, RACGAP1, RAD51, RAD51D, RALGDS, RASA3, RETSAT, RFT1, RGL1,
RGS3, RMDN3, RNF157, RNF43, RRM2, RSPO4, RUBCN, RUNX3, RUSF1, RXRB, SACK1G, SASH3, SBF1, SBK1, SBNO2, SCMH1, SCN8A, SDF2L1, SELENOS, SFXN3, SGSH, SH2D1B, SH2D2A, SH3BP5L, SHISA5,
SIDT1, SIGMAR1, SLAMF6, SLAMF7, SLC16A5, SLC1A4, SLC25A20, SLC25A23, SLC26A11, SLC2A14, SLC35B1, SLC35C1, SLC35F2, SLC38A10, SLC39A13, SLC3A2, SLC4A2, SLC7A1, SLC7A5, SLX4, SMG5, SNAPC4, SNPH, SNX20, SOCS3,
SORCS3, SPATS2L, SPC24, SPC25, SPINDOC, SPRED2, SREBF2, SRF, SRP54, SRPRB, SSTR3, ST3GAL2, ST6GALNAC6, STK35, STMN1, STOML1, STX1A, SUV39H2, SYTL3, SZT2, TBKBP1, TBX21, TCF19, TCTN3, THOP1,
TIGIT, TK1, TKTL1, TLNRD1, TM9SF4, TMCO4, TMED1, TMEM120B, TMEM140, TMEM184B, TMEM191C, TMEM229B, TMEM25, TMX2, TNNT1, TNNT3, TOM1L2, TOP2A, TP73, TPRA1, TPST2, TPX2, TRAF1, TRIB3, TRIM14,
TRIM26, TRIM35, TRIOBP, TRIP6, TRPC6, TSPAN14, TSPOAP1, TTC12, TTC22, TTC38, TUBA1C, TUBG1, TUBGCP6, TUFT1, TXLNA, TXNDC11, TXNDC5, TYMS, UHRF1, USB1, USP18, USP35, VPS37D, VWA7, WDR76,
WFS1, XBP1, XYLT2, YARS1, YPEL1, ZBP1, ZBTB42, ZC3H7B, ZC4H2, ZFTRAF1, ZNF133, ZNF142, ZNF213, ZNF251, ZNF319, ZNF526, ZNF646, ZNF691, ZNF707, ZSCAN20, ZSWIM4

Study: GSE161731
